# pinocytosis

Organism: Gallus gallus
Source: Gene Ontology annotations
Aspect: biological process
Evidence codes: IBA biological aspect of ancestor; IEA electronic annotation

An endocytosis process that results in the uptake of liquid material by cells from their external environment; literally 'cell drinking'. Liquid is enclosed in vesicles, called pinosomes, formed by invagination of the plasma membrane.

Genes annotated directly (1):
- SNX5 (sorting nexin 5): involved in, IEA; IBA

Further genes annotated to more specific terms (5):
- CARMIL1 (capping protein regulator and myosin 1 linker 1)
- DOCK2 (dedicator of cytokinesis 2)
- MAPKAPK2 (MAPK activated protein kinase 2)
- MAPKAPK3 (MAPK activated protein kinase 3)
- SNX33 (sorting nexin 33)

Identifier: GO:0006907
Synonyms: fluid-phase endocytosis
Parent terms: is a endocytosis
Child terms with annotated genes: macropinocytosis (5)
